Organism: Homo sapiens
Source: ChEA3 tissue library, endocrine glands
Content: genes co-expressed with the factor in samples of this tissue

Co-expressed genes (300):
FAM221A GUSBP2 ZBTB8B SHOX RP11-38O23.4 ZNF26 LRRC57 CTD-2521M24.4 ZNF556 ANKRD1 SLC30A4 ERCC4 CHST12 IQANK1 CFAP74 PGBD4 SLC35E3 DLEU1 TRIM72 NPM1P40 RBM22P2 PIGBOS1 FFAR2 LRRC69 NIFKP4
TIAM2 GANC ZNF7 GFOD1 HNRNPA1P54 BCDIN3D ZNF268 PDZD7 PRRT2 MARCKSL1P2 PNLIPRP1 NDUFV3 SLC60A1 ZNF724 DNMT3A SPECC1L-ADORA2A PPM1N RP5-928E24.4 RASGEF1B ZNF570 ANKS1B CNTLN SRGAP1 CROCCP3 PPM1K
METTL2A DPP6 TCF23 GPM6A SP110 RSKR NEUROD2 SCIMP CREG2 PLAG1 RP11-24B13.2 AC006509.7 PAN3 EMP2 LPAR4 RP11-10O17.1 KLLN SCIN TUBGCP4 SLC25A48 IGHVII-30-43 SYT14 SLITRK5 GABPB2 RNF152
RP11-229P13.2 PDGFA ZNF688 CACNA1A ZNF891 HEPACAM PINLYP MYADML SCYL3 SRGAP3 CEP43 OR7E156P POU5F1 ZNF37BP ZYG11A RHOXF2 DCLRE1C RAD52 CRB1 MRPS17P1 MPV17L LCMT2 AL354828.2 VN1R64P NMD3
RCL1 GEMIN6 CARMIL1 UBE2D4 VN1R33P PRAMEF31P COMMD4 GPALPP1 RP11-98F19.1 LETM1 FGFR3P5 CLDN11 YIPF4 RP5-994D16.11 PIF1 ZNF8 AC005042.3 VRK3 ZNF557 TTC39C OSBPL6 MYOZ3 OR5AC4P ZNF793 RP11-440I14.4
MIX23 GP2 MSH5 NCALD APOBEC3D EBPL DIS3L MORN3 MIR9-1HG IL21R BEND2 GU182352.1 USP8 RILPL2 AFMID INPP5B SLAMF6P1 ZC3H8 C5orf63 NCOR1P3 IAPP WDR73 KRT126P BRIP1 CTC-312O10.2
NOVA1 TNNT2 IHO1 CHAF1B VN1R32P RP11-628J14.1 RP11-23J9.3 PTH2 IDO2 BTN3A2 SLC24A2 MIXL1 TNFSF13B ZNF708 GIMD1 BRWD1P2 PROSER3 OR7E106P RP4-710L4.2 EFR3B CA5A POTEA ZNF302 SCAND2P NABP1
KAT7 RP11-481L19.3 TMIGD2 ZNF876P SCAI PTGR3 ACTRT2 MSR1 SIX3 DUXAP4 VWA5B1 ZNF345 GDPGP1 SLC2A4 KLHL6 NEUROD1 CNKSR3 LRCH3 KLHL33 FGF23 GNRHR2 TMEM120B AC008984.6 ZNRF4 CACNB4
RP11-548K12.5 PLEKHA3 RBMY2BP ZNG1E AC114783.1 RAD54L2 AC021021.1 ZNF157 TRIM41 CTC-281F24.3 NOS2P4 GPR85 MED15P9 RP3-449O17.1 DPY19L2P2 RP11-339B9.1 GMFB LLNLF-136C3.1 KCTD19 FCN1 RPL23AP76 RPSAP48 VN1R104P CABP2 KCNJ3
MARVELD3 MARVELD2 MTND6P3 SBF2 ST3GAL2 MEMO1 TFR2 TTLL9 TTC28 AC010886.2 P2RX5-TAX1BP3 RP11-293F5.8 SALL4P5 SUZ12P1 LSP1P3 KIAA1210 HYKK AC136289.1 SLC25A45 OR7E55P ATAD3C RP11-510M2.4 METTL16 CETN1 PSPN
BCORP1 TRAJ54 SLIRP-OT1 PHKG1P1 KRT77 ZIC1 AC000367.1 RP11-505P4.5 OR4A40P GBP1P1 CTD-2144E22.11 RP5-947P14.2 CTB-56J15.1 CASS4 PHACTR1 RP11-157F24.1 NAALADL2 CCNB1IP1 ZNF3 MYOG AC079199.2 SSU72L6 RP11-212D3.2 MED28P2 OR56A7P
HEATR3 AC010086.1 NCOR1P2 DFFA NMNAT1 OR5G4P ZNF573 WHAMMP3 SMCP MTHFD2P1 OR4M1 ZC3H12D FAM166AP1 DNAAF1 LRRK1 FMO7P LIPH PRRG3 HMGB4 XKR4 RP11-529I21.2 SPG7 B3GNT7 FRG2DP SSH1

Transcription factor: ZNF383 (zinc finger protein 383)
